Organism: Homo sapiens
Source: ChEA3 tissue library, colon
Content: genes co-expressed with the factor in samples of this tissue

Co-expressed genes (300):
NONO, ANKRD13B, MEX3A, ZNF48, HNRNPA1, TUBB, IRX5, ASPNAT, CSPG5, NT5DC2, ASIC1, HNRNPA0, CADM4, LLGL1, CDK4, MCM2, KHDRBS1, CELSR2, AGBL5, SSRP1, IRX3, PLXNA1, SEPHS1, GTF3C4, KDM1A,
MGAT5B, SHMT2, TMEFF1, TRAP1, RP11-573D15.1, CBX2, AHCY, QSOX2, MAGEF1, CCT7, TCF3, UBFD1, RAN, PARP1, ADGRB2, IPO5, ANP32A, PIP4K2B, TPX2, PRMT1, EFTUD2, HOXB8, BSN, CBX1, UBE2O,
POMGNT2, STMN1, SNRPB, MRGBP, FBL, PATZ1, BOD1, CDK2, RPA1, TSSK5P, FAM171A2, NCAPD2, SMARCD1, UBA1, HMGB3, PHF13, USP5, MCM7, PPM1G, WDR5, TRIM28, TFDP1, EHMT2, RNPS1, LMNB2,
ELAVL1, GEMIN4, TMEM132A, LDHB, MYT1, NAT14, SEPTIN3, GPI, POLD1, SMARCA4, C1QL4, PTDSS2, TKT, APEX1, PAICS, CHD4, APLP1, TOP1MT, HMGB2, SPTBN2, POLE3, DHX9, FTSJ1, ATP1A3, RAD23B,
RRM1, CDK5R1, KIF4A, XPO5, CAD, PFN2, RCOR2, LINGO1, TMEM201, NALF2, SOX12, WASF1, TWNK, LSM14B, BYSL, MAD2L1, PGAM1, HASPIN, PFKM, KPNA2, PRRC2B, ILF3, KHSRP, PCBP4, ENTR1,
USP39, CDCA4, GANAB, SNRNP200, NUP188, CDCA5, CCNB1IP1, PSMD3, E2F1, TOMM20, AGAP3, NAT10, BIRC5, HOXC9, DLL3, TOMM34, SET, SLIT1, PA2G4, PTBP1, MCM6, NCBP2, ZMYM3, CSTF2, RHBDL3,
DTD1, PPP1R26, PAX6, ABCF2, ELFN1, AC012358.4, RP11-216L13.21, CCNJ, SERBP1, ENO1, SMC1A, FEN1, CCT6A, CRKL, ENO2, PHC1P1, GNG3, ZMYND19, CARM1, MSH2, DBIL5P, SAE1, DNAAF5, UHRF1, TIMELESS,
U2AF2, PRR36, PSRC1, SPSB4, FBXL19, FOXM1, ATXN10, HTATSF1, RCC2, HOXC10, DDX28, STIP1, GINS1, SRSF9, MIEF1, SUV39H1, WIZ, TUBA1B, NKAIN1, HMGB1, MCM4, CCT3, WDCP, TBC1D16, ARHGAP11A,
NUDT5, PJA1, RPL7A, IPO7, CBX8, CSE1L, FBXO5, NUCLEOLIN, NAP1L4, CENPH, UNG, C4orf46, ZBTB39, CCT4, DBNDD1, RUVBL2, RNF40, SUPT16H, PIMREG, NAP1L1, RAC3, DISP3, MRM2, CKAP5, MCM3,
CCT8, ADISSP, PLK4, NASP, RUMY4, DPYSL5, SORD, SPINDOC, CDT1, GTSE1, PRRC2A, KIFC1, TSN, DLX1, MPP2, ZCCHC3, SMARCC1, THOC3, POU3F3, EIF3C, IPO9, PRC1, DPYSL4, ERCC2, CENPO,
AEN, MTA1, PEX5, EIF3D, NME1, WDR54, PHGDH, BLMH, ANP32E, KARS1, ZNF629, NUDT11, APC2, GPC2, NOC2L, GMPS, NOL6, GTF2H4, NCAPG2, CAMKV, XRCC5, CCT2, MZT1, LHX5, CKAP2L,
HOXC13, ZNF146, IPO4, PPP5C, EPOP, INCENP, CERS1, AIF1L, FNDC5, NKRF, NOP2, LMNB1, GAPDH, BRSK1, NT5C3B, SIGMAR1, EIF4G1, WNT7B, YWHAG, MAPRE1, SF3B3, GTF3C1, NGRN, DHX33, CAMSAP1

Transcription factor: ZBTB12 (zinc finger and BTB domain containing 12)
